Organism: Homo sapiens
Source: DisGeNET, curated associations
Class: Disease or Syndrome

Associated genes (9):
- ABCG2 (ATP binding cassette subfamily G member 2 (JR blood group)): score 0.45; CTD; 2 papers
- SLC2A9 (solute carrier family 2 member 9): score 0.40; CTD; 2 papers
- CD14 (CD14 molecule): score 0.31; CTD; 1 papers
- IL1B (interleukin 1 beta): score 0.31; CTD; 1 papers
- IL1RN (interleukin 1 receptor antagonist): score 0.30; CTD; 1 papers
- XDH (xanthine dehydrogenase): score 0.30; CTD; 1 papers
- CARD8 (caspase recruitment domain family member 8): score 0.30; CTD; 1 papers
- ALPK1 (alpha kinase 1): score 0.30; CTD; 1 papers
- ALDH16A1 (aldehyde dehydrogenase 16 family member A1): score 0.30; CTD; 1 papers

Disease: Gout
UMLS: C0018099
